Gene list: TG(22:5(4Z,7Z,10Z,13Z,16Z)/18:1(11Z)/22:6(4Z,7Z,10Z,13Z,16Z,19Z))
Species: Homo sapiens
Database: Harmonizome dataset HMDB Metabolites of Enzymes
Link: http://www.hmdb.ca/metabolites/HMDB54987
Set type: metabolite
Association: protein-metabolite associations by manual literature curation
Measurement: association by literature curation

Genes (34):
CES1, APOB, DGAT1, APOA4, PLB1, CPT2, CEL, LIPE, CPT1B, PNLIPRP1, P4HB, MOGAT1, APOE, CPT1A, APOC3, LIPG, LIPC, PNLIPRP2, CETP, MGLL, MTTP, PNPLA3, MOGAT2, LPL, DGAT2,
PNLIP, APOA5, MOGAT3, APOA1, PNPLA4, SLC27A1, LIPA, LIPF, CD36
